Compound: tranylcypromine
Species: Homo sapiens
Database: DSigDB
Evidence: PubChem bioassay activity

Targets (1):
- CYP1A2 (cytochrome P450 family 1 subfamily A member 2)
